RP58
Homo sapiens, Harmonizome dataset MotifMap Predicted Transcription Factor Targets

Set type: transcription factor
Association: target gene-transcription factor associations predicted using known transcription factor binding site motifs
Measurement: association by computational motif search

Genes (151):
UBD, TMEM119, MIR199A1, TMEM45A, LINC00462, LRRC69, FSTL3, RGS3, SPATA6L, MIR3193, KLHL29, RNF220, TMEM59L, MIR4322, WDR41, PCOLCE, NRXN3, ALYREF, MKS1, CLUL1, TNNI2, IL4, SLC24A1, DPM1, MIR4289,
MIR3126, RBBP6, ARID1A, ZNF438, HS3ST3B1, ATF3, ZNF536, SMAD3, NXPH4, MMP2, BMP4, CNPY3, ABR, ASPHD1, HMGCLL1, PRRC2B, TFAP2A, NDUFA8, PPRC1, TNFAIP8, MCM9, MZB1, ZNF189, AIF1L, EIF2AK4,
USP39, SLC25A12, PLXNA4, MIR4451, RIMS2, MIR3154, MIR424, INSC, PODN, UQCRC1, PPP4R1L, GABBR1, DNAH7, MKNK1, GPATCH2, PKN2, KLF7, LOC284395, SIPA1, ATXN7, CDK10, ATP2A2, NID2, NIN, PRG4,
COL3A1, PHLDB1, FRAS1, MPG, MIR548M, TUT4, DEPTOR, DAPK1, SWINGN, DAAM2, PALM2AKAP2, NR2F2-AS1, IGFBP1, MLLT6, AKR1D1, KCNA5, KANSL1L, TAC1, INS-IGF2, RDH5, SLC38A9, ZBTB47, MIR591, TRAFD1, ELAVL4,
PALLD, SAMD1, KRT6A, SIX1, POR, CELF2, DLGAP4, KPNA6, LTBP4, MIR759, CHD6, SIDT1, PPFIA4, MARCKS, NECTIN1, LINC02817, GUCY2F, MIR4711, HEXA, KALRN, BCDIN3D-AS1, RARA, FYN, HOXA9, ACOT7,
SMARCB1, ZNF609, MIR4311, SEC62, ROR1, TMEM74B, HOXA10-HOXA9, OR2AT4, DNM1, WASF2, VEGFA, CLIC4, NFIA, ZBTB20, ZEB2-AS1, HEPACAM2, CCDC178, C1orf94, ASIC1, LOC644838, CTIF, FHL3, ARHGEF10L, MIR2113, PCSK5,
AQP4
